Organism: Homo sapiens
Source: ChEA3 tissue library, osteoblast
Content: genes co-expressed with the factor in samples of this tissue

Co-expressed genes (300):
POMK, AMFR, H2AC7, KLHL11, AC140076.1, IPO8P1, ZNF460, RBM15, RP11-307N16.6, TAS2R9, RP11-666A8.11, RP11-410C4.2, HLA-Z, ZNF805, RP4-777G9.1, H2AC20, ELOBP4, RP13-461N9.2, RAB37, GPR22, RELL1, H4C2, RP11-272L13.2, HSBP1P1, SNRPGP18,
H4C4, EML2, RTL1, TRAJ5, CTD-2008O4.1, ILF2P1, AC074375.1, TRIM17, LARP4P, H4C5, RP1-102G20.4, RP3-453I5.2, SMG1P1, RP11-176H8.1, H2AC15, RP11-277I20.2, PCNAP1, KRT18P31, DAOA, CHCHD4P5, RP11-8L18.3, AC007327.6, CTB-159G17.4, RP11-3K24.3, AC005086.3,
PRR13P1, CTD-2381F24.1, COX6CP15, RP11-631M6.3, RPL3P6, STON2, SMG1P3, RP11-201O14.1, RP11-420B22.2, RPL17P17, RP11-351O1.4, SUMO2P14, RP11-124L9.1, KCNJ13, RP11-532F6.2, NFU1P2, RPL36AP48, SLC25A47P1, TRAPPC2P2, APOBEC4, RP11-5N19.3, MTRNR2L10, RIMBP3C, RPS16P5, PHB1P2,
RP11-154D3.1, AC004945.1, FAM204CP, OR52D1, H2AC21, CFL1P3, MARK2P8, PLCG2, CCDC7, RP11-81B10.2, IGHV2-5, RPL12P20, H4C16, RP5-916O11.3, RPS3AP42, AP000857.2, IGKV1-5, RP1-34B20.21, RP11-193I22.2, H4C6, OR3D1P, RPS26P5, AC083875.2, RP11-21M7.2, UHRF2P1,
RP11-17G11.1, H1-4, C19orf67, H2BC4, TAS2R8, H1-5, OMG, RP11-170N16.2, RP11-272L13.4, TNRC6B, RP11-397P13.6, RP11-680G24.4, AMBRA1, GPR137C, HSPD1P11, TMEM14EP, AIMP1P1, AC004076.9, H2BC3, OR7E13P, RP11-687F6.4, RP11-486G15.1, RP11-505P4.5, CTD-2339M3.1, AL358113.1,
RP11-506H20.2, ANKRD30BL, H2AC4, RP11-2J18.1, TNPO1P1, AC000367.1, TAS2R30, RPS20P15, CSPG4P11, KRT8P44, ZBED6, CTC-527H23.1, EIF4E2P1, GUSBP9, AC093084.1, BMS1P7, AC016549.1, LETM1, HLA-DPB2, RP11-525G12.1, SNX2P2, RPL26P9, KATNBL1P2, CEP295NL, FNIP1,
KRT18P60, MTRNR2L1, RP11-162A12.3, RLIMP1, MTRNR2L8, RNF169, ZNF415P1, PCDHGB9P, LINGO3, CTD-2146O16.1, KRT18P12, H2BC13, RP11-673D15.7, KLHL24, RP11-393I2.2, RP11-767L7.1, RP11-1415C14.4, MAPK9, CTB-20D2.1, BMS1P22, HSP90AB4P, RPSAP6, ZNF442, AC007790.4, PTPRS,
TBCAP2, RPL9P16, RP4-728D4.3, KCND2, SHOC1, IL7, RP11-680L20.1, RP1-27C22.1, RSU1P3, PCDHGB8P, SLC35E2A, RP11-144O23.22, TCP11L2, BLID, DSE, SNAI3, WDR86, RP11-1J11.1, MTRNR2L13, H4C3, DUTP7, PSAPL1, AP000769.1, ZSWIM1, BIRC6,
RP11-108A14.2, DDX18P5, MKRN5P, LGR6, DIP2C-AS1, RP11-322D14.1, RPL7P52, RP11-320P11.1, H2BC10, EIF1AD, NIP7P3, KPNA6, AC069213.4, KRT8P46, IGHV4-34, RPL18P10, ZNF490, FUT8, MTCO1P19, OR2A2, PAPOLG, ZNF484, KIAA0825, DNM1P47, RP11-445J14.1,
EVI2A, OR10AA1P, PRH2, KDM5A, RP11-19G24.2, INSIG1, OR7E159P, RP11-795J1.2, OR7E2P, PM20D1, SMG1P4, ACOX1, H2AC17, ZNF772, DNAJC19P8, SMIM5, ZNF8-ERVK3-1, SAMD11P1, MRPL37P1, GS1-115G20.2, AC092881.1, H2AC12, RALGAPA1P1, RP11-208G20.3, RP11-263C24.3,
RP11-430H12.2, CASTOR2, AP004289.2, SRMP2, GAPDHP61, RP11-613M10.8, FAM133CP, RP11-98J23.2, RAF1P1, RP11-20L24.1, TAS2R63P, MTRNR2L12, RP11-453N18.1, HNRNPA1P68, SPATA31G1, RP11-384L8.2, CATSPERT, ANAPC10P1, RP11-1195F20.7, GPR18, NDUFB4P1, HERC1, ANKRD36C, AC022819.1, FMO3,
RP11-43D4.2, RP11-16E23.4, GSTA10P, RP11-384A12.1, RP11-424M22.1, AP004290.1, RP11-454F8.2, RAB5CP1, MICOS10P3, RP11-231N9.1, RP11-354B3.1, RP11-420K10.1, AC003989.4, ZNF451, SEPTIN7P6, PNPT1P1, RP11-1264N5.1, RP11-592P9.3, ZNF543, VNN3P, RP11-767L7.2, APLF, YBX1P3, RP11-292B8.2, RP11-768G7.1

Transcription factor: ZNF792 (zinc finger protein 792)
